Organism: Bos taurus
Source: Gene Ontology annotations
Aspect: biological process
Evidence codes: IEA electronic annotation

Genes annotated directly (1):
- PNPO (pyridoxamine 5'-phosphate oxidase): involved in, IEA

GO term: pyridoxine biosynthetic process
The chemical reactions and pathways resulting in the formation of pyridoxine, 2-methyl-3-hydroxy-4,5-bis(hydroxymethyl)pyridine, one of the vitamin B6 compounds.
Identifier: GO:0008615
Synonyms: pyridoxine anabolism; pyridoxine biosynthesis; pyridoxine formation; pyridoxine synthesis
Parent terms: is a pyridoxine metabolic process; is a vitamin B6 biosynthetic process
